Organism: Homo sapiens
Source: miEAA, miRTarBase mature

microRNAs (77):
- hsa-miR-924
- hsa-miR-646
- hsa-miR-3197
- hsa-miR-130b-3p
- hsa-miR-15a-5p
- hsa-miR-16-5p
- hsa-miR-5582-5p
- hsa-miR-497-5p
- hsa-miR-6829-3p
- hsa-miR-431-5p
- hsa-miR-7151-3p
- hsa-miR-3199
- hsa-miR-6869-5p
- hsa-miR-544b
- hsa-miR-4715-3p
- hsa-miR-203a-5p
- hsa-miR-7162-3p
- hsa-miR-4269
- hsa-miR-6801-5p
- hsa-miR-6747-3p
- hsa-miR-1304-5p
- hsa-miR-4295
- hsa-miR-186-5p
- hsa-miR-365b-5p
- hsa-miR-122b-3p
- hsa-miR-4284
- hsa-miR-564
- hsa-miR-4790-5p
- hsa-miR-6741-3p
- hsa-miR-1200
- hsa-miR-301a-3p
- hsa-miR-6765-5p
- hsa-miR-25-5p
- hsa-miR-21-3p
- hsa-miR-4438
- hsa-miR-301b-3p
- hsa-miR-4722-3p
- hsa-miR-6791-3p
- hsa-miR-5589-3p
- hsa-miR-4743-3p
- hsa-miR-6715b-5p
- hsa-miR-130a-3p
- hsa-miR-183-5p
- hsa-miR-4524b-5p
- hsa-miR-3194-3p
- hsa-miR-5197-5p
- hsa-miR-4460
- hsa-miR-4324
- hsa-miR-15b-5p
- hsa-miR-365a-5p
- hsa-miR-6838-5p
- hsa-miR-106a-3p
- hsa-miR-6727-3p
- hsa-miR-3666
- hsa-miR-373-3p
- hsa-miR-8055
- hsa-miR-660-3p
- hsa-miR-8052
- hsa-miR-6718-5p
- hsa-miR-1976
- hsa-miR-454-3p
- hsa-miR-503-5p
- hsa-miR-4294
- hsa-miR-4652-3p
- hsa-miR-203b-5p
- hsa-miR-6748-3p
- hsa-miR-4494
- hsa-miR-195-5p
- hsa-miR-3145-3p
- hsa-miR-615-3p
- hsa-miR-944
- hsa-miR-4638-5p
- hsa-miR-140-5p
- hsa-miR-4524a-5p
- hsa-miR-499b-5p
- hsa-miR-129-5p
- hsa-miR-424-5p

microRNA set: RNF149
